Organism: Sus scrofa
Source: Gene Ontology annotations
Aspect: molecular function
Evidence codes: IBA biological aspect of ancestor; IEA electronic annotation

Genes annotated directly (1):
- SLC35B2 (solute carrier family 35 member B2): enables, IBA; IEA

GO term: 3'-phosphoadenosine 5'-phosphosulfate transmembrane transporter activity
Enables the transfer of 3'-phosphoadenosine 5'-phosphosulfate, a naturally occurring mixed anhydride synthesized from adenosine 5'-phosphosulfate, from one side of a membrane to the other.
Identifier: GO:0046964
Synonyms: 3'-phosphoadenosine 5'-phosphosulphate transporter activity; adenosine 3'-phosphate 5'-phosphosulfate transmembrane transporter activity; PAPS transporter activity
Parent terms: is a adenine nucleotide transmembrane transporter activity; is a purine ribonucleotide transmembrane transporter activity; is a sulfur compound transmembrane transporter activity
